HuGE Navigator Gene-Phenotype Associations
Organism: Homo sapiens
Source: Harmonizome
Gene-phenotype associations extracted from published GWAS by automated text-mining

## Spina Bifida Occulta
The closed form of spina bifida with incomplete closure of a vertebral body with intact overlying skin. (Human Phenotype Ontology, HP_0003298)
Genes: MTHFR

## Mouth Diseases
Genes: CHD7, HLA-DQB1, PON1, SLC6A4, TP53

## Optic Atrophy, Autosomal Dominant
Genes: OPA1, OPA3, OPTN

## Brain Injury, Chronic
Genes: ACE, APOE

## Pneumonia, Ventilator-Associated
Genes: C2, TIRAP, TLR4, TNF

## Cerebral Ventricle Neoplasms
Genes: TSC1, TSC2

## Hepatic Vein Thrombosis
Genes: CPB2, F2, F5, FGB, JAK2, MTHFR

## Vasculitis, Hypersensitivity
Genes: HLA-DRB1, MIF, SELE

## Tympanic Membrane Perforation
Genes: TLR4

## Myopathies, Nemaline
Genes: TPM3

## Pulmonary Aspergillosis
Genes: CHIT1, MBL2

## Retention
Genes: WWC1

## Citrullinemia
An urea cycle disorder that involves the accumulation of ammonia in the blood. (Human Disease Ontology, DOID_9273)
Genes: SLC25A13

## Infarction, Middle Cerebral Artery
Genes: ACE, APOE, AQP4, LPL

## Blastocystis Infections
Genes: CXCL8, IL10, IL6, TNF

## Growth Hormone-Secreting Pituitary Adenoma
OMIM mapping confirmed by DO. [SN]. (Human Disease Ontology, DOID_6255)
Genes: AIP, CXCR4, GHR

## Tenosynovitis
Genes: HLA-B, HLA-C

## Flaviviridae Infections
Genes: CCR5, CXCL12, HFE

## Tuberculosis, Miliary
Genes: CD14, IFNG, IL10, IL6, TGFB1, TNF

## Leukemia, Mast-Cell
Genes: IL6, IL6R, KIT

## Congenital Hyperinsulinism
Genes: ABCC8, GCK, GLUD1, HADH, HNF4A, KCNJ11

## Trismus
Limitation in the ability to open the mouth. (Human Phenotype Ontology, HP_0000211)
Genes: ANKH, TGFB1

## Uncertainty
Genes: EGFR, SLC6A4, TPH2

## Papilloma, Inverted
Genes: BRAF, HRAS, KRAS

## Infarction, Anterior Cerebral Artery
Genes: MTHFR

## Nocturnal Myoclonus Syndrome
Genes: BTBD9, MAP2K5, MEIS1, SKOR1

## Ophthalmoplegia
Genes: KIF21A, TGFB1

## Niemann-Pick Disease, Type C
OMIM mapping confirmed by DO. [SN]. (Human Disease Ontology, DOID_14504)
Genes: APOE, MAPT, NPC1, NPC2

## Endocrine Gland Neoplasms
Genes: RET

## Leukemia, Erythroblastic, Acute
Genes: ABCB1

